Organism: Danio rerio
Source: FishEnrichr library GO Molecular Function 2018
Set type: genes annotated to a Gene Ontology molecular function

Genes (16):
- lmod1a (leiomodin 1a (smooth muscle))
- lmod1b (leiomodin 1b (smooth muscle))
- lmod2a (leiomodin 2 (cardiac) a)
- lmod2b (leiomodin 2 (cardiac) b)
- lmod3 (leiomodin 3 (fetal))
- tmod1 (tropomodulin 1)
- tmod2 (tropomodulin 2)
- tmod4 (tropomodulin 4 (muscle))
- tnnt1 (troponin T type 1 (skeletal, slow))
- tnnt2a (troponin T type 2a (cardiac))
- tnnt2b (troponin T type 2b (cardiac))
- tnnt2c (troponin T2c, cardiac)
- tnnt2d (troponin T2d, cardiac)
- tnnt2e (troponin T2e, cardiac)
- tnnt3a (troponin T type 3a (skeletal, fast))
- tnnt3b (troponin T type 3b (skeletal, fast))

Gene list: tropomyosin binding (GO:0005523)
